Organism: Homo sapiens
Source: Enrichr library DSigDB
Set type: genes related to a drug: targets, kinase assay hits, perturbation signatures and literature links
Resource: http://tanlab.ucdenver.edu/DSigDB/DSigDBv1.0/

Genes (19):
SMAD3, OPRM1, LCK, OPRD1, CFTR, CDK2, NFE2L2, GSK3B, NCOA3, TP53, TDP1, KLK3, NCOA2, IL1B, AR, SMARCA2, NR2F2, NR2E3, STK33

Set: alsterpaullone CTD 00003709
